GMP biosynthetic process
Homo sapiens, miEAA, miRPathDB GO Biological process mature

microRNAs (2):
hsa-miR-23a-3p, hsa-miR-34a-5p
